Organism: Homo sapiens
Source: Human Phenotype Ontology gene annotations

Genes with this phenotype in their diseases (1):
- SLC44A1 (solute carrier family 44 member 1): neurodegeneration, childhood-onset, with ataxia, tremor, optic atrophy, and cognitive decline (OMIM:618868, 2/5)

Phenotype: Substantia nigra hypointensity on susceptibility-weighted imaging
Hypointence (dark) appearance of the substantia nigra inmagnetic resonance imaging using susceptibility weighted imaging (SWI).
Identifier: HP:0033048
Synonyms: Low signal intensity in the substantia nigra on susceptibility-weighted imaging (SWI)
Parent terms: is a Abnormal substantia nigra morphology
